Gene set: Acute Myeloid Leukemia, M1
Species: Homo sapiens
Database: Enrichr library DisGeNET
Set type: genes associated with a disease
Resource: https://www.disgenet.org

Genes (115):
ANXA6, FANCB, VOPP1, ANXA5, CCND2, MET, HSPB1, ALL1, CBFB, MIR155, CHMP5, BCL2, POU4F1, NF1, RGS2, KIT, BAALC, SEPTIN9, FLT3, KMT2C, AGRN, RUNX1T1, FAS, TP53, AQP9,
IFI30, CAPN2, ASMTL, CSF1R, PSIP1, TNFSF10, ASXL2, CD44, SPI1, CST3, DAPK1, PTPN11, CSF3, WT1, PML, PIM2, MX1, MYC, PXDN, ZBTB7A, CTSZ, VSIG4, NRAS, MYH11, IDH1,
NUP98, GFI1, ENO2, ENAH, JAK2, ANXA2, CDK6, CAPG, CTNNA1, DLEU2, TSC2, SGK1, HOXA9, CD14, CNR2, EHMT2, LYL1, CD33, CEBPD, EIF4EBP1, RASGRP1, S100A8, ATP1B1, BACH2, SPARC,
ANXA4, CSF2, LPAR1, S100A10, FHL2, TCEA2, SYNGR1, H1-2, SVIL, PDE4B, NPM1, ID2, CEBPA, MPO, TRH, STAT3, IDH2, TUBB2A, CTSH, GAS2L1, GTF2I, RUNX3, ERG, DHX15, CASP7,
H1-0, RUNX1, EHD3, FXYD6, SPRY4, KMT2A, GATA2, KRAS, ADCY7, TRIO, CD9, MN1, FOXO1, HGF, DNMT3A
